Organism: Drosophila melanogaster
Source: FlyBase phenotype annotations (phenotypic class, or the anatomical structure affected)

Genes whose perturbation gives this phenotype (1):
- gcm (glial cells missing): gcm<ΔP1> PMID:11783993

Phenotype: segmental nerve pioneer neuron
Neuron that, along with one or two other neurons, pioneers the segmental nerve. The cell bodies of this cluster of 2-3 neurons are located posterior and slightly more lateral than the aCC and pCC neurons.
Identifier: FBbt:00001450
Synonyms: SN-pioneer
Parent terms: is a larval neuron; is a pioneer neuron; part of presumptive embryonic/larval nervous system
